# L-iduronidase activity

Organism: Bos taurus
Source: Gene Ontology annotations
Aspect: molecular function
Evidence codes: IBA biological aspect of ancestor; IEA electronic annotation

Catalysis of the hydrolysis of alpha-L-iduronosidic linkages in dermatan sulfate. Can also hydrolyze alpha-L-iduronosidic linkages in heparan sulfate.

Genes annotated directly (1):
- IDUA (alpha-L-iduronidase): enables, IEA; IBA

Identifier: GO:0003940
Parent terms: is a hydrolase activity, hydrolyzing O-glycosyl compounds
